Organism: Drosophila melanogaster
Source: Alliance of Genome Resources curated wild-type expression

Genes expressed here (1):
- ppk (pickpocket): (adult stage, in situ reporter) PMID:32142695

Further genes annotated to more specific terms (20):
- elav (embryonic lethal abnormal vision)
- Gr22b (Gustatory receptor 22b)
- Gr28a (Gustatory receptor 28a)
- Gr28b (Gustatory receptor 28b)
- Gr32a (Gustatory receptor 32a)
- Gr33a (Gustatory receptor 33a)
- Gr39a (Gustatory receptor 39a)
- Gr39b (Gustatory receptor 39b)
- Gr59a (Gustatory receptor 59a)
- Gr59d (Gustatory receptor 59d)
- Gr5a (Gustatory receptor 5a)
- Gr61a (Gustatory receptor 61a)
- Gr64c (Gustatory receptor 64c)
- Gr64e (Gustatory receptor 64e)
- Gr66a (Gustatory receptor 66a)
- Gr89a (Gustatory receptor 89a)
- Gr93a (Gustatory receptor 93a)
- RluA-1 (RluA pseudouridine synthase 1)
- smid (smallminded)
- Tmc (Transmembrane channel-like)

Structure: adult multidendritic neuron
Any multidendritic neuron of the adult.
Identifier: FBbt:00048284
Parent terms: is a multidendritic neuron; is a adult sensory neuron; is a adult PNS neuron; part of adult peripheral nervous system
Child terms with annotated genes: labellar multidendritic neuron (2); adult abdominal multidendritic neuron (20); adult multidendritic class IV neuron (1)
